# regulation of vesicle-mediated transport

Organism: Drosophila melanogaster
Source: Gene Ontology annotations
Aspect: biological process
Evidence codes: IBA biological aspect of ancestor; IMP mutant phenotype

Any process that modulates the rate, frequency, or extent of vesicle-mediated transport, the directed movement of substances, either within a vesicle or in the vesicle membrane, into, out of or within a cell.

Genes annotated directly (4):
- Syx18 (Syntaxin 18): involved in, IMP PMID:31344970
- Sec20 (Secretory 20): involved in, IMP PMID:31344970
- Pld (Phospholipase D): involved in, IBA
- CG34133 (uncharacterized protein): involved in, IBA

Further genes annotated to more specific terms (87):
- CG15118 (uncharacterized protein)
- Mer (Merlin)
- dor (deep orange)
- AP-1mu (Adaptor Protein complex 1, mu subunit)
- Rim (Rab3 interacting molecule)
- sp3 (spermathreecae)
- Pldn (Pallidin)
- Moe (Moesin)
- Crag (Calmodulin-binding protein related to a Rab3 GDP/GTP exchange protein)
- Slh (SLY-1 homologous)
- RhoGAP68F (Rho GTPase activating protein at 68F)
- Sytbeta (Synaptotagmin beta)
- cindr (CIN85 and CD2AP related)
- Klp61F (Kinesin-like protein at 61F)
- Flo1 (Flotillin 1)
- Sec24CD (Secretory 24CD)
- Septin4 (Septin 4)
- Blos1 (Biogenesis of lysosome-related organelles complex 1, subunit 1)
- BicD (Bicaudal D)
- dally (division abnormally delayed)
- Osi17 (Osiris 17)
- lap (like-AP180)
- hob (hobbit)
- Wdr81 (WD repeat domain 81)
- spri (sprint)
- mtm (myotubularin)
- PICK1 (Protein interacting with C kinase 1)
- krz (kurtz)
- mim (missing-in-metastasis)
- Smurf (SMAD specific E3 ubiquitin protein ligase)
- Rme-8 (Receptor mediated endocytosis 8)
- Cbl (Cbl proto-oncogene)
- Rap1 (Rap1 GTPase)
- gzl (godzilla E3 ubiquitin protein ligase)
- Rab26 (Rab26)
- inaC (inactivation no afterpotential C)
- PGAP1 (Post-GPI attachment to proteins 1)
- cpx (complexin)
- Cad99C (Cadherin 99C)
- Sec23 (Secretory 23)
- Syt7 (Synaptotagmin 7)
- Graf (GTPase regulator associated with FAK)
- Syt1 (Synaptotagmin 1)
- Gprk2 (G protein-coupled receptor kinase 2)
- Pkc53E (Protein C kinase 53E)
- Rab3 (Rab3)
- comm (commissureless)
- Sytalpha (Synaptotagmin alpha)
- CG6567 (uncharacterized protein)
- siz (schizo)
- CG14435 (uncharacterized protein)
- norpA (no receptor potential A)
- Syt4 (Synaptotagmin 4)
- Rab3GAP1 (RAB3 GTPase activating protein subunit 1)
- NFAT (NFAT nuclear factor)
- Rph (Rabphilin)
- gish (gilgamesh)
- CG6454 (uncharacterized protein)
- aux (auxilin)
- Cortactin (cortactin)
- drk (downstream of receptor kinase)
- Sec13 (Secretory 13)
- Fife (fife)
- Pi3K59F (Phosphatidylinositol 3-kinase 59F)
- Syt12 (Synaptotagmin 12)
- Sec5 (Secretory 5)
- Apt1 (Acyl-protein thioesterase 1)
- Nedd4 (Nedd4)
- Sec31 (Secretory 31)
- Rab27 (Rab27)
- spartin (spartin)
- Cadps (Calcium-dependent secretion activator)
- PIP4K (Phosphatidylinositol 5-phosphate 4-kinase)
- mv (mauve)
- GABA-B-R2 (metabotropic GABA-B receptor subtype 2)
- jar (jaguar)
- Rab11 (Rab11)
- Nak (Numb-associated kinase)
- nSyb (neuronal Synaptobrevin)
- Sar1 (Secretion-associated Ras-related 1)
- Uvrag (UV-resistance associated gene)
- CG8507 (uncharacterized protein)
- corn (cornetto)
- Sec24AB (Secretory 24AB)
- mop (myopic)
- Arl1 (ADP ribosylation factor-like 1)
- brp (bruchpilot)

Identifier: GO:0060627
Parent terms: is a regulation of cellular process; is a regulation of transport
Regulates: regulates vesicle-mediated transport
Child terms with annotated genes: regulation of exocytosis (22); regulation of vesicle fusion (15); regulation of Golgi to plasma membrane protein transport (5); regulation of receptor-mediated endocytosis (29); regulation of ER to Golgi vesicle-mediated transport (9); regulation of synaptic vesicle cycle (3); regulation of transcytosis (1); regulation of early endosome to late endosome transport (5); regulation of endocytic recycling (6)
